microRNA set: RPL36A-HNRNPH2
Species: Homo sapiens
Database: miEAA, NPInter mature

microRNAs (6):
- hsa-miR-383-5p
- hsa-miR-96-3p
- hsa-miR-182-3p
- hsa-miR-1271-5p
- hsa-miR-448
- hsa-miR-22-3p
